Set: Infection Caused By Helicobacter Pylori
Species: Homo sapiens
Database: Harmonizome dataset DisGeNET Gene-Disease Associations
Link: https://www.disgenet.org/browser/0/1/0/C0850666
Set type: disease
Association: gene-disease associations curated from genetic association studies
Measurement: genetic association by data aggregation from genome-wide association and other genetic association studies

Genes (313):
ABCB1, ABCB6, ABO, ACAD8, ACTB, ADAM10, ADAM17, AGT, AICDA, AKT1, ALDH2, AMPH, ANXA4, APC, APEX1, APOBEC3B, AQP3, AREG, ARHGAP24, ARHGEF7, ARSA, ASCC1, ATG16L1, ATN1, ATP12A,
ATP4A, BAX, BCL2, BCL6, BGN, BIRC3, BMP2, BMP4, CALR, CASP1, CAV1, CCL2, CCL20, CCL22, CCL3, CCL5, CCND1, CCR2, CCR6, CD14, CD274, CD40, CD44, CD69, CDA,
CDC42, CDH1, CDK2AP2, CDKN1B, CDKN1C, CDKN2A, CDX2, CHAC1, CHI3L1, CHIA, CHIT1, CHRM3, CIB1, CIB2, CLDN1, CLDN11, CLDN18, CLDN23, CORIN, CRP, CT83, CTCF, CTNNB1, CTNNBIP1, CTNNBL1,
CTSC, CUBN, CUX2, CXCL1, CXCL13, CXCL8, CXCR5, CYP1A2, CYP2C19, CYP2E1, DAPK1, DCTN6, DECR1, DEFB104A, DEFB104B, DMBT1, DNAH8, DNMT1, DNMT3A, DOCK11, EGF, EGFR, EHMT1, ENO1, EPCAM,
ERBB2, ERCC2, ERCC3, ERCC4, ERCC8, FAT4, FBLN1, FHIT, FHL1, FLNC, FLT1, FOS, FOXD3, FOXP3, FUT2, G6PD, GAB1, GABPA, GABRA6, GAST, GATA2, GATA5, GCG, GHRH, GHRL,
GJA4, GKN1, GKN2, GLI2, GLP1R, GORASP1, GPI, GSTM1, GSTP1, GSTT1, HBEGF, HDAC6, HDGF, HFE, HGF, HLA-C, HLA-DQA1, HLA-DQB1, HLA-DRB1, HRH2, HSPA14, HSPA4, HSPD1, ICAM1, ICOSLG,
IFI27, IFIH1, IFNG, IFNGR1, IL10, IL11, IL17A, IL17F, IL17RB, IL18, IL1A, IL1B, IL1RN, IL2, IL22, IL23R, IL2RA, IL32, IL4, IL6, IL9, ILK, IRAK1, IRX1, ISG20,
ITGA5, KHSRP, KRAS, LAMTOR2, LEP, LGALS3, LGALS9, LILRB1, LTA, MAD2L1, MADCAM1, MAP3K3, MAP3K7, MBL2, MCOLN1, MDM2, MGMT, MIF, MLH1, MMP1, MMP13, MMP7, MMP9, MMUT, MPL,
MPO, MST1, MT-CO2, MTHFR, MUC1, MUC2, MUC5AC, MUC6, MXI1, MYC, NDRG2, NFE2L2, NFKB1, NME1-NME2, NME2, NOD1, NOD2, NOS2, NOX1, NR2C2, PARP1, PCNA, PGC, PGPEP1, PLG,
POTEF, PPARG, PRKAA1, PROC, PSCA, PSMD9, PTGS1, PTGS2, RAC1, RACK1, RAD51, RELA, REM1, RGMA, RNF180, ROMO1, ROS1, RPP14, RUNX3, S100A8, S100A9, SAT2, SATB1, SCT, SELE,
SF3B6, SFTPD, SGK1, SHH, SINHCAF, SIRT1, SIRT2, SMAD4, SMAD7, SOAT1, SOD1, SPP1, SST, SSTR3, STAT3, STOX1, SUB1, SYP, SYT1, TBC1D9, TCN1, TERT, TFF2, TGFA, TGFB1,
TGM2, THBD, THBS1, TICAM2, TIFA, TIMP1, TLR1, TLR10, TLR2, TLR4, TLR5, TLR9, TMED7, TMED7-TICAM2, TNF, TP53, TP53AIP1, TP73, TRAF1, TRAP1, TREM1, TRIM21, TRPM2, TRPV1, TSPO,
TXN, UMOD, VEGFA, WNK1, WWOX, XRCC1, XRCC3, XRCC4, YAP1, ZGLP1, ZNF610, ZNF664, ZNRD2
